microRNA set: midbrain dopaminergic neuron differentiation (GO:1904948)
Species: Rattus norvegicus
Database: miEAA, GO Annotations indirect mature

microRNAs (2):
- rno-miR-124-3p
- rno-miR-200a-3p
